# Taf15 (TATA-box binding protein associated factor 15)

Organism: Mus musculus
Source: TransmiR v3, ChIP-seq

Level 1: binding at a predicted promoter (34):
mmu-mir-101c, mmu-mir-12180, mmu-mir-139, mmu-mir-151, mmu-mir-187, mmu-mir-1893, mmu-mir-1894, mmu-mir-1907, mmu-mir-1956, mmu-mir-1962, mmu-mir-1970c, mmu-mir-350, mmu-mir-3971, mmu-mir-5627, mmu-mir-6236, mmu-mir-6374, mmu-mir-6405, mmu-mir-6409, mmu-mir-677, mmu-mir-6914, mmu-mir-6915, mmu-mir-6924, mmu-mir-6928, mmu-mir-6974, mmu-mir-7023,
mmu-mir-7027, mmu-mir-7077, mmu-mir-7078, mmu-mir-7115, mmu-mir-7119, mmu-mir-7669, mmu-mir-7670, mmu-mir-7687, mmu-mir-8105

Level 2: binding at a promoter supported by high-throughput data (92):
mmu-mir-467a-1 mmu-mir-466f-2 mmu-mir-466c-2 mmu-mir-6946 mmu-mir-467a-4 mmu-mir-467a-5 mmu-mir-466b-6 mmu-mir-7075 mmu-mir-669a-3 mmu-mir-1931 mmu-mir-7655 mmu-mir-7042 mmu-mir-467d mmu-mir-207 mmu-mir-669d-2 mmu-mir-16-2 mmu-mir-467a-8 mmu-mir-181b-2 mmu-mir-15b mmu-mir-5125 mmu-mir-466b-5 mmu-mir-669i mmu-mir-669a-12 mmu-mir-466b-8 mmu-mir-466l
mmu-mir-219b mmu-mir-6931 mmu-mir-466f-3 mmu-mir-669a-8 mmu-mir-669m-1 mmu-mir-669e mmu-mir-669h mmu-mir-467a-2 mmu-mir-466b-3 mmu-mir-669p-2 mmu-mir-669l mmu-mir-669f mmu-mir-297a-4 mmu-mir-466h mmu-mir-297a-2 mmu-mir-466c-3 mmu-mir-6418 mmu-mir-669k mmu-mir-3572 mmu-mir-466g mmu-mir-7089 mmu-mir-669a-10 mmu-mir-466p mmu-mir-669p-1 mmu-mir-467e
mmu-mir-669o mmu-mir-297a-3 mmu-mir-669d mmu-mir-466c-1 mmu-mir-6933 mmu-mir-669a-4 mmu-mir-669j mmu-mir-669a-2 mmu-mir-466n mmu-mir-669a-1 mmu-mir-466o mmu-mir-466d mmu-mir-5122 mmu-mir-669a-11 mmu-mir-466b-2 mmu-mir-467a-9 mmu-mir-467c mmu-mir-6541 mmu-mir-466m mmu-mir-466b-1 mmu-mir-467b mmu-mir-669a-5 mmu-mir-466b-4 mmu-mir-669a-9 mmu-mir-669c
mmu-mir-467a-3 mmu-mir-669m-2 mmu-mir-669g mmu-mir-8098 mmu-mir-467a-7 mmu-mir-466f-1 mmu-mir-466e mmu-mir-181a-2 mmu-mir-467a-6 mmu-mir-466a mmu-mir-669a-7 mmu-mir-297c mmu-mir-467a-10 mmu-mir-297b mmu-mir-466b-7 mmu-mir-669a-6 mmu-mir-669b
